Organism: Homo sapiens
Source: Probes & Drugs

Targets (5):
- CTSB (cathepsin B): biochemical pActivity 5.2
- CTSV (cathepsin V): biochemical pActivity 6.7
- CTSS (cathepsin S): biochemical pActivity 6.0
- CTSK (cathepsin K): biochemical pActivity 5.5
- CTSL (cathepsin L): biochemical pActivity 7.9

Compound: Cathepsin Inhibitor 1
